Placental Insufficiency
Homo sapiens, Enrichr library DisGeNET

Set type: genes associated with a disease
Resource: https://www.disgenet.org

Genes (27):
AGTR1, ANXA5, CITED1, CYP19A1, DUSP9, EMP2, ESX1, GRIN1, GRIN2A, GRIN2B, HMOX1, IGFBP1, ITGA2, KDR, LEP, LGALS13, PDX1, PON1, PPARGC1A, RASSF1, SRY, TSPY1, TSPY10, TSPY3, TSPY4,
UROD, VEGFA
